Organism: Macaca mulatta
Source: Gene Ontology annotations
Aspect: biological process
Evidence codes: IEA electronic annotation

Genes annotated directly (1):
- ITGB3 (integrin subunit beta 3): involved in, IEA

Further genes annotated to more specific terms (3):
NOS1 SNCA GPM6B

GO term: regulation of serotonin uptake
Any process that modulates the frequency, rate or extent of the directed movement of the monoamine neurotransmitter serotonin into a cell.
Identifier: GO:0051611
Synonyms: regulation of 5-HT uptake; regulation of 5-hydroxytryptamine uptake; regulation of 5HT uptake; regulation of serotonin import
Parent terms: is a regulation of neurotransmitter uptake
Regulates: regulates serotonin uptake
Child terms with annotated genes: negative regulation of serotonin uptake (3)
